Disease: Cortisol Measurement
Species: Homo sapiens
Database: DisGeNET, all sources
UMLS: C0201968
Class: Laboratory Procedure

Score 0.1 to 0.3 (12):
NOS1, SCGN, BCL2L13, PDE7B, LRP1B, ANKS1B, GBA3, ELSPBP1, SLC2A10, EGFEM1P, CNTNAP5, DGKH
